Organism: Homo sapiens
Source: ChEA3 tissue library, prostate
Content: genes co-expressed with the factor in samples of this tissue

Co-expressed genes (300):
PDE6A, SLC14A2, AL023806.1, RP11-455G16.1, OLA1P3, NIBAN3, ALG11, GADL1, KIR3DX1, ANKLE1, ZNF670-ZNF695, CYB5R4, STK33, AKR1B15, ZNF519, TEX9, RP5-1000K24.2, CCDC30, CYB5R5, KIAA2012, HYKK, SPATA6L, ABCA9, RP11-307A17.2, GLIPR1L2,
ZNF470, C4BPB, KLRD1, SHC4, CCDC125, TPH2, MTO1, SLFN12L, C12orf76, ACOT11, HELB, FGF13, KLF8, GALR1, ZNF850, CTCFL, ERVW-1, KYNU, PCDHA4, SLC27A5, AC079753.4, ARL10, TOGARAM2, LINC02898, CAPS2,
WHAMMP3, AMN1, INO80C, ASPA, WTIP, KIF6, ANKS4B, MYORG, KCNV1, AC008072.1, ZNF562, FOXL2NB, SLC1A6, SLC7A14, EFCAB6, ZNF793, ATXN3, HTRA4, CACNG8, ZNF101, DCDC1, C8orf34, FAM227A, GYG2P1, ITK,
TTC7B, RP11-10O17.1, CTC-281F24.3, CRYBB2P1, TMC2, AP4S1, FAM47E, PRDM7, CLN5, ODF2L, PPP2R2B, CCDC122, KCNE4, B4GALNT2, ZNF333, CACNA1A, TCAF2, MCF2L2, SMG1P7, CTD-2554C21.2, RP11-153M7.3, ZDHHC15, KLHL6, HERC2P8, C5AR2,
GSG1, ZNF347, KCNJ5, NPAP1, ABRAXAS1, HTN3, RP11-9J18.1, HERC2P5, ZNF383, IGFL4, ZNF667, RAD51D, HLA-L, LRRC57, RP11-308D16.2, POC1B, ZBTB8B, ACBD7, ZNF891, ZNF713, SHANK1, GTF2IP7, CFAP97D1, ZNF675, EPPIN,
PPP5D1P, ZNF568, ACSM2A, TSPAN10, WHAMMP2, LRRC74B, RPS6KA5, CA5A, ZNF382, POU5F2, RP11-484L7.2, DPY19L2P2, SLC35E3, MYLK3, MTRFR, ZC3H11D, ZNF19, TMEM212, ZNF665, AC156455.2, HTN1, EYS, CNKSR3, FAM221A, ATP10B,
ACSM2B, CCDC32, RP11-646I6.3, PLEKHA5, NXNL2, FBXL2, SLC9A4, ZNF445, ZSCAN30, ZNF557, AGO3, DRC8, HSD17B2, FAM241A, SAG, GABPB2, CHP2, PARP15, PRDM5, RPAP2, IYD, SLC24A4, SPEF2, ZC3H12D, CMSS1,
UNC80, ZFP14, MACROD2, CFAP221, HINFP, TCF23, RP11-111M22.2, ADH4, SPATA17, AC007326.1, CEP43, RP11-551L14.4, ZNF660, CACNB4, REL, CATSPERG, IL12RB1, RYR3, ORC4, ZNF506, MAGI2, TRMT9B, ZNF611, NOPCHAP1, RP5-1063M23.3,
CA5B, UTS2B, TMEM116, CTD-2311M21.2, ABHD12B, TTC34, WDPCP, TMEM45A, TAC4, MIPOL1, DELEC1, NEDD4, FSIP2, KCNJ6, TRIM73, MYO15A, APOL4, BEST3, ASB3, KLHL33, NECTIN4-AS1, CDKL5, MBD5, FAM228B, INTU,
FRK, CCDC148, ATP9B, LIN28A, XKR9, TLCD2, XKR4, ADGRE2, ZNF26, ALPK1, CHST12, RP1L1, RP11-402K9.1, C12orf60, SHPRH, CCDC171, LINC00680, SULT1B1, C4orf36, TESPA1, ZNF37BP, GTF2IRD2, SCART1, CEP112, AC073333.1,
SPN, DLEU1, ZNF439, ATCAY, RDH16, AC009060.1, ZNF493, DYNAP, SMAD2, CDH8, SSTR2, ZNF8, GPR137C, ABCA6, AP3B2, SLC60A2, ZNF554, MEFV, ZFP42, MLANA, DDHD1, RP11-226E21.4, LHFPL5, TMEM236, PGBD2,
ZNF555, SEPTIN7P2, MAB21L3, RP11-437B10.1, ZNF430, NTRK3, ACKR2, MED9, SCRG1, ZNF674, DNAL1, GPALPP1, ABCC9, PDZD7, GNRHR2, LRMDA, TVP23C, USHBP1, KIAA1328, TRIM72, ZNF233, MGAT4C, RILPL2, KPNA5, CHRM5

Transcription factor: ZNF200 (zinc finger protein 200)
